Organism: Homo sapiens
Source: Enrichr library Elsevier Pathway Collection
Set type: genes taking part in a curated pathway
Resource: http://www.transgene.ru/disease-pathways/

Genes (21):
- ASH2L (ASH2 like, histone lysine methyltransferase complex subunit)
- CDC7 (cell division cycle 7)
- CDK2 (cyclin dependent kinase 2)
- CDK4 (cyclin dependent kinase 4)
- CDK6 (cyclin dependent kinase 6)
- CDKN1A (cyclin dependent kinase inhibitor 1A)
- CDKN1B (cyclin dependent kinase inhibitor 1B)
- CDKN2C (cyclin dependent kinase inhibitor 2C)
- DBF4 (DBF4-CDC7 kinase regulatory subunit)
- DPY30 (dpy-30 histone methyltransferase complex regulatory subunit)
- FANCD2 (FA complementation group D2)
- JUND (JunD proto-oncogene, AP-1 transcription factor subunit)
- KMT2B (lysine methyltransferase 2B)
- MEN1 (menin 1)
- NFKB1 (nuclear factor kappa B subunit 1)
- NFKB2 (nuclear factor kappa B subunit 2)
- RB1 (RB transcriptional corepressor 1)
- RBBP5 (RB binding protein 5, histone lysine methyltransferase complex subunit)
- RELA (RELA proto-oncogene, NF-kB subunit)
- RPA2 (replication protein A2)
- WDR5 (WD repeat domain 5)

Gene set: MEN1 Mutation in Hyperparathyroidism
